Gene set: ARNTL
Species: Homo sapiens
Database: Harmonizome dataset Pathway Commons Protein-Protein Interactions
Description: aryl hydrocarbon receptor nuclear translocator-like. The protein encoded by this gene is a basic helix-loop-helix protein that forms a heterodimer with CLOCK. This heterodimer binds E-box enhancer elements upstream of Period (PER1, PER2, PER3) and Cryptochrome (CRY1, CRY2) genes and activates transcription of these genes. PER and CRY proteins heterodimerize and repress their own transcription by interacting in a feedback loop with CLOCK/ARNTL complexes. Defects in this gene have been linked to infertility, problems with gluconeogenesis and lipogenesis, and altered sleep patterns. Several transcript variants encoding different isoforms have been found for this gene. [provided by RefSeq, Jul 2014] (NCBI Entrez Gene Database, 406)
Link: http://www.ncbi.nlm.nih.gov/gene/406
Set type: interacting protein
Association: protein-protein associations from low-throughput or high-throughput protein-protein interaction data
Measurement: association by data aggregation

Genes (71):
ABCD3 AHR AKAP11 ATAD3B BHLHE40 CCNA2 CDKN2A CLOCK CREBBP CRY1 CRY2 CSNK1D CSNK1E CTBP2 DCAF7 DDB1 DELEC1 DYNLL1 DYRK1B ENAH EP300 EP400 EPAS1 FAM117A FAM117B
FAM53C FBXL3 FOXK1 GLCCI1 GSK3B HIF1A HLF HSP90AA1 KAT2B KAT8 KIAA0232 LZTS2 MSL3 NPAS2 NPAS4 NR1D1 PER1 PER2 PER3 PPP1R3F PRKACA PRKAR1A PTGES3 RARA RB1
RBL1 RBL2 RNF169 RXRA SIPA1L1 SIPA1L2 SIPA1L3 SIRT1 SKI SKP1 SUMO2 SUMO3 TECR TIMELESS TROAP UBC UBE2I UBE3A USP11 WDR6 ZNF516
